Organism: Drosophila melanogaster
Source: Gene Ontology annotations
Aspect: cellular component
Evidence codes: IBA biological aspect of ancestor; IEA electronic annotation

Genes annotated directly (3):
- CG33695 (uncharacterized protein): part of, IBA
- Rcd5 (Reduction in Cnn dots 5): part of, IEA
- CG1575 (uncharacterized protein): part of, IBA

GO term: MLL1 complex
A protein complex that can methylate lysine-4 of histone H3. MLL1/MLL is the catalytic methyltransferase subunit, and the complex also contains the core components ASH2L, HCFC1/HCF1 WDR5 and RBBP5.
Identifier: GO:0071339
Parent terms: is a MLL1/2 complex
